mitotic M phase
Danio rerio, ZFIN single-gene phenotypes, by affected structure or process

A cell cycle phase during which nuclear division occurs, and which is comprises the phases: prophase, metaphase, anaphase and telophase and occurs as part of a mitotic cell cycle.

Identifier: GO:0000087
Synonyms: M phase of mitotic cell cycle; M-phase of mitotic cell cycle
Parent terms: is a M phase; is a mitotic cell cycle phase
Child terms with annotated genes: mitotic prophase (1); mitotic metaphase (1); mitotic prometaphase (2)
Aspect: biological process

Genes whose perturbation gives this phenotype (3):
- lmna (lamin A): (duration) WT + MO5-lmna ZDB-PUB-110512-13
- rad21a (RAD21 cohesin complex component a): (duration) rad21a<nz171/nz171> (AB) ZDB-PUB-070629-1
- stil (STIL centriolar assembly protein): (temporally extended) stil<cz65/cz65> (AB) ZDB-PUB-070629-19; (temporally extended) stil<cz299/cz299> (AB) ZDB-PUB-070629-19

Further genes annotated to more specific terms (4):
- ticrr (TopBP1-interacting, checkpoint, and replication regulator)
- aurka (aurora kinase A)
- mcm3l (MCM3 minichromosome maintenance deficient 3 (S. cerevisiae), like)
- plk1 (polo-like kinase 1 (Drosophila))
